Organism: Homo sapiens
Source: HGNC gene groups

Members (2):
- MIR663A
- MIR663B

Gene group: MicroRNA MIR663 family (MIR663)
In molecular biology mir-663 microRNA is a short RNA molecule. MicroRNAs function to regulate the expression levels of other genes by several mechanisms. References: PMID:20514450, PMID:23953123.
Identifier: HGNC group 1807
Parent terms: subgroup of MicroRNAs (MIR)
